Organism: Homo sapiens
Source: ChIP-Atlas target genes
Method: ChIP-seq peaks within 1 kb of the transcription start site, averaged over public experiments; at most 1,000 genes are listed

Genes ranked by mean peak score (649):
ZNF668, ZNF646, TACO1, WDR83OS, WDR83, DRAP1, C11orf68, NKAP, PLEKHM3, ZER1, CHIC2, CTLA4, SSBP1, HHIPL1, CCDC85C, PWWP2A, HBP1, STX18, GTF2H2C, GTF2H2C_2, POC1B-GALNT4, EEF1A1, FRA10AC1, COX14, ALG10,
SF3A3, NUF2, NDUFS7, USP30, TMEM242, FOXN3, SLC44A1, MCM7, AP4M1, ZBTB45, CSTPP1, TOP3B, FOXP1, UMODL1, RBM22, DHTKD1, GTF2H2, SUPT7L, TZMP1, SLC4A1AP, CAMLG, OPA1, MRPL21, IGHMBP2, UQCC6,
TBC1D19, HUS1, CXCR5, NDUFC2-KCTD14, NDUFC2, NOTCH2NLA, RASGRP2, ECT2, CCNL1, DNAJC24, DCDC1, RPS7, ALG10B, RBBP5, HEXIM1, HNRNPA1L2, FANCM, TSEN54, CASKIN2, TBC1D17, GBA1, AKT1S1, TAMM41, SUGCT, MPLKIP,
NSA2, GFM2, ATG9A, ANKZF1, DNAJC25-GNG10, DNAJC25, SAR1B, ZMPSTE24, TSEN15, TEPSIN, NDUFAF8, SELENOH, LY9, ANAPC5, LNPEP, OTUD1, MAML3, TBC1D13, CFLAR, FOXJ3, CBLL1, CRBN, ATXN7L2, GTF3C3, EIF3F,
C16orf54, SPTLC1, ERCC6L2, DRG2, TESPA1, ZNF770, CDC16, PHIP, R3HCC1, MTRNR2L2, WDR48, SCN11A, CSNK1G2, KMT2A, MRPL40, HIRA, RRP15, COPS4, ZBTB5, WDR11, GMFG, EXOSC6, DCP1A, TXNIP, PCID2,
CUL4A, CCAR2, GAN, FAM227B, DTWD1, MRPS31, IL16, SNRPB, PRDM1, HES1, PXK, TBPL1, PEX26, STX16, SSU72, WWOX, SLC24A1, INTS14, ATR, MRPL39, SPOP, TLE5, TDP2, RAD54L2, IPO4,
ACOT13, POLK, CERT1, COPS7B, AAR2, CDKN2D, TRMT61B, CEP85L, CALM2, ARAP1, PSMA1, MST1, COMMD2, USPL1, NOTCH2NLB, KAT6A, HMGB1, RIF1, CCNC, WDR36, KIZ, EIF3M, PEX3, ADAT2, DCAF10,
LRRC2, TRDMT1, TMEM41A, AP3S2, RFFL, SMG7, NME1-NME2, NME1, FGF9, DUSP11, TRIP4, TUT1, LTN1, RNF103-CHMP3, RMND5A, SUGT1, SNAP47, JMJD4, DHX8, NBEAL2, MTF2, TFDP2, RPL29, GPA33, CCND3,
TTC4, SDHAF3, CENPC, FAM53C, CDC25C, DDT, ARID1A, VWA8, SREK1IP1, EIF1AD, CWC27, BANF1, TMEM267, PPIP5K2, INTS1, GIN1, BBX, SREBF2, MRPL3, HIBADH, BRIX1, ZNF570, ZNF569, SACM1L, NIP7,
COG8, RAB5B, TMEM68, TGS1, SYNE1, UBB, EPN1, DDX18, PXMP2, POLE, MRPL44, PPIL4, PARL, INO80C, COPS7A, XTBD1, VPS52, VPS13B, RPS18, CNNM3, TIMM9, NBR1, KIAA0586, INTS12, GSTCD,
EIF2D, ARHGDIB, NIPBL, ARRDC2, UBE2E1, OGT, STAT6, SNX12, HEATR5A, CALM1, BNIP3L, ALKBH3, TNFRSF10B, SYTL1, FBXO32, SLX9, GTPBP3, GABARAP, YBEY, SRFBP1, POLG, MCM3AP, MAF1, CD96, UBL7,
POLRMT, PEMT, MAT2B, TIPRL, EIF4E3, NEDD9, CMTM3, YJU2B, XAB2, TRAF6, TATDN3, RAG1, NSL1, DCP1B, TPP2, PIK3IP1, MAGOH, TMBIM6, PPOX, MAP4K5, JAK1, ITGB7, DUSP10, ATL1, ANKRD40,
YPEL5, NDRG1, ERICH1, VIRMA, PAXBP1, GTF2B, DHRS13, BRF2, YIPF3, STK35, POLR1C, PCMTD2, NMNAT1, MFAP3, LZIC, FAM114A2, CCNT1, MRPS34, FGD3, EME2, CTNNB1, ZNF212, POLR3B, MED23, FKBP3,
PSMG3, PDE4D, ARHGAP30, TBC1D15, PTBP3, PBXIP1, DDTL, CENPM, WTAP, TRIM52, SOD2, RNF126, NDUFS3, NDUFAB1, KBTBD4, ZGPAT, RETREG2, MAX, CNPPD1, ARFRP1, XRN2, VRK2, GPANK1, EIF4A2, CSNK2B,
C5orf34, TXLNB, KDM1A, GPR146, EVL, TSFM, RTTN, FRAT1, FNTA, UBA6, TNFSF8, TMBIM4, SLC39A6, MRPL1, MCUB, CSGALNACT2, WDR70, UBXN2B, RNF6, MRPL16, MARCHF8, KLHL20, APOLD1, SLC39A13, RESF1,
PUS10, PEX13, MRPS14, MOB4, KLHDC2, EXOSC2, BROX, AIDA, ZBTB40, NFE2L2, FUZ, COX16, AGO3, CHD1, ING3, HDGF, DSTYK, CCNA2, UQCC1, SULT1B1, RPL37, OGA, TMEM129, TACC3, SSBP2,
PIH1D1, HDDC2, DMAP1, C5orf24, ARL6IP5, WIZ, DYNLT4, SF3B6, IQCH, FAM228B, C10orf88, BTBD19, AAGAB, ZNHIT3, TMEM204, TMEM123, STAT2, SIVA1, H2BC21, H2AC20, CLUH, ACBD6, SRSF5, SP2, RABGGTA,
PCNX3, MXD4, IL2RB, CDK5RAP1, UBE2I, SLC38A9, SAAL1, CASP8, AURKAIP1, MDC1, ITGAL, WASHC2A, TMEM167B, SLC25A36, ZFAND4, VMAC, SEPSECS, RNF44, RER1, NDUFA11, MRFAP1L1, MORN1, MGAT1, MAPK1IP1L, U2SURP,
TRIB2, PIKFYVE, LAIR1, DR1, DIS3L2, ZKSCAN2, RPL27, RNF216, PSMC3, PSD4, CYREN, SPAG16, SLC39A10, RUVBL1, RBM25, ELF1, EEFSEC, ZFAND3, ROGDI, RGS1, NEK4, MIS18BP1, LSG1, ASNS, ADAM17,
ZNF740, SPAST, N4BP2L2, MRPS18C, HELQ, CSAD, UCHL5, RO60, NOTCH2NLC, MTRNR2L8, MAN2C1, LTB, DPP9, CYP4V2, CLNS1A, ZBTB18, TMEM243, THAP12, PTBP1, PSIP1, LSP1, GVQW3, CD55, TLN1, DNAJC2,
CREB3, CDC73, CCNDBP1, CCDC66, UHRF2, PARP8, NSFL1C, KDM5A, FIG4, EIF3G, CCDC77, CAAP1, AK9, TMEM71, SPRING1, RNFT2, ARHGEF5, SMG8, TUBGCP3, PTEN, KLLN, HIGD1A, COA6, UNC50, TPRG1L,
TMSB10, PRPF18, NRBF2, FYN, EMB, DDX1, COA5, ANXA2R, IFT56, MTIF2, EXOC2, TAGAP, SELPLG, RPL35, LRRC47, GDPD5, DEK, DAPP1, ARPC5L, TXNDC9, EIF5B, CCNH, ZNF408, FCHO2, FAM107B,
CTSC, ARHGAP1, ZC3H13, TPK1, TOR1AIP1, SPDYE14, SPDYE10, OAT, OAS2, FICD, FBXW2, CYTH2, YTHDF2, SEC13, RNF43, KCNAB2, CHMP1B, SENP1, RASSF5, PFKM, CYRIB, ARL8B, ARID5A, WDPCP, PUM3,
MRPS23, MDH1, IPPK, TGFBR2, WASF2, RBM45, NOTCH2, USE1, TM9SF2, MTBP, MRPL13, MIS18A, SNRPD1, LOC100287896, LIPT2, GNE, FBXO4, AP3M2, SLC33A1, G3BP2, DPH7, SATB1, PLAC8, ZSCAN25, RPS6KA5,
PAIP2B, MAPKAPK5, LOC388282, DGLUCY, BIN2, ANKRD39, UTP25, PSMF1, PREPL, HNRNPUL1, EEF1AKMT4-ECE2, EEF1AKMT4, DUSP5, CAMKMT, ALG3, MDM2, COX7A2, MKRN1, IST1, CD47, ADCY7, TIGD1, EIF4E2, TADA1, SIGIRR,
ARHGEF35, ZCCHC4, TM7SF3, TSN, NAA35, FLI1, ECE1, TIMM10, C17orf75, ARHGAP15, UCKL1, TIFA, LANCL2, VPS36, RAB3GAP1, FAM8A1, POR, PGAM5, HMCES, GTPBP4, SFR1, RAB6A, PANX1, VGLL4

Factor: FOXP3 (forkhead box P3)
